# RP11-646I6.5

Organism: Homo sapiens
Source: miEAA, NPInter precursor

microRNAs (2):
- hsa-mir-122
- hsa-mir-206
